FAM13A
Homo sapiens, Harmonizome dataset Pathway Commons Protein-Protein Interactions

family with sequence similarity 13, member A.  (NCBI Entrez Gene Database, 10144)

Link: http://www.ncbi.nlm.nih.gov/gene/10144
Set type: interacting protein
Association: protein-protein associations from low-throughput or high-throughput protein-protein interaction data
Measurement: association by data aggregation

Genes (20):
RHOB RHOD RHOC RAC3 RHOV HNF4A RHOT1 RHOBTB2 UBC RHOBTB1 RHOT2 RHOG RHOJ RAC2 RHOA RHOU RHOF RHOQ CDC42 RHOH
